Organism: Homo sapiens
Source: miEAA, NPInter mature

microRNAs (2):
- hsa-miR-1226-3p
- hsa-miR-15b-5p

microRNA set: EDC4
